ZSCAN21 (Homo sapiens): relations recorded in MSigDB transcription factor motif sets

ZSCAN21 has its expression controlled by POU3F2; SP1.